Organism: Homo sapiens
Source: CellMarker 2.0
Tissue: Kidney
Condition: Kidney cancer

Marker genes (1):
- PECAM1 (platelet and endothelial cell adhesion molecule 1): reported as CD31; experiment (PMID 32586940)

Cell type: Endothelial cell, Kidney, Kidney cancer
Cell Ontology: CL:0000115
Papers: Macrophage HIF-1α Is an Independent Prognostic Indicator in Kidney Cancer. Clinical cancer research : an official journal of the American Association for 2020 (PMID 32586940)
